Organism: Candida parapsilosis CDC317
Source: Gene Ontology annotations
Aspect: biological process
Evidence codes: IEA electronic annotation

Genes annotated directly (1):
- RPO41 (DNA-directed RNA polymerase): acts upstream of or within, IEA

GO term: transcription initiation at mitochondrial promoter
A transcription initiation process that takes place at a promoter on the mitochondrial chromosome.
Identifier: GO:0006391
Synonyms: transcription initiation from mitochondrial promoter
Parent terms: is a mitochondrial RNA metabolic process; is a DNA-templated transcription initiation; part of mitochondrial transcription
